Organism: Homo sapiens
Source: Harmonizome dataset COSMIC Cell Line Gene CNV Profiles
Set type: cell line
Association: gene-cell line associations by copy number variation of gene across cell lines
Measurement: copy number variation by microarray

Low copy number (11):
- LOC728323
- EMILIN2 (elastin microfibril interfacer 2)
- LPIN2 (lipin 2)
- LOC727896
- PSG5 (pregnancy specific beta-1-glycoprotein 5)
- PSG6 (pregnancy specific beta-1-glycoprotein 6)
- ZNF737 (zinc finger protein 737)
- ZNF826P (zinc finger protein 826, pseudogene)
- PSG4 (pregnancy specific beta-1-glycoprotein 4)
- LOC284344 (uncharacterized LOC284344)
- CES1P1 (carboxylesterase 1 pseudogene 1)

Set: T47D
